microRNA set: skeletal system development
Species: Homo sapiens
Database: miEAA, miRPathDB GO Biological process mature

microRNAs (57):
hsa-miR-205-5p, hsa-miR-155-5p, hsa-miR-22-3p, hsa-miR-203a-3p, hsa-miR-182-5p, hsa-miR-9-3p, hsa-miR-206, hsa-miR-656-3p, hsa-miR-1207-5p, hsa-miR-211-5p, hsa-miR-133b, hsa-miR-145-5p, hsa-miR-451a, hsa-miR-185-5p, hsa-miR-140-5p, hsa-miR-219a-5p, hsa-miR-199a-5p, hsa-miR-190a-3p, hsa-miR-4691-5p, hsa-miR-29b-3p, hsa-miR-29a-3p, hsa-miR-34c-5p, hsa-miR-125b-1-3p, hsa-miR-4467, hsa-miR-27a-3p,
hsa-miR-203a-5p, hsa-miR-128-1-5p, hsa-miR-497-5p, hsa-miR-210-3p, hsa-miR-133a-3p, hsa-miR-143-3p, hsa-miR-18a-5p, hsa-miR-6740-5p, hsa-miR-25-3p, hsa-miR-200c-3p, hsa-miR-101-3p, hsa-miR-141-3p, hsa-miR-5011-5p, hsa-miR-100-5p, hsa-miR-128-2-5p, hsa-miR-223-3p, hsa-miR-29b-1-5p, hsa-miR-96-5p, hsa-miR-124-3p, hsa-miR-3529-3p, hsa-miR-204-5p, hsa-miR-200a-3p, hsa-miR-1277-5p, hsa-miR-218-5p, hsa-miR-518c-3p,
hsa-miR-200b-3p, hsa-miR-5003-5p, hsa-miR-21-5p, hsa-miR-196b-5p, hsa-miR-429, hsa-miR-214-3p, hsa-miR-9-5p
